# extracellularly glycine-gated chloride channel activity (GO:0016934)

Organism: Homo sapiens
Source: miEAA, GO Annotations indirect mature

microRNAs (29):
hsa-miR-143-3p, hsa-miR-147a, hsa-miR-223-5p, hsa-miR-3153, hsa-miR-330-3p, hsa-miR-335-5p, hsa-miR-3616-5p, hsa-miR-3651, hsa-miR-4311, hsa-miR-4662a-5p, hsa-miR-4670-3p, hsa-miR-4770, hsa-miR-5010-3p, hsa-miR-5584-5p, hsa-miR-5681a, hsa-miR-573, hsa-miR-574-5p, hsa-miR-6077, hsa-miR-6088, hsa-miR-6733-5p, hsa-miR-6739-5p, hsa-miR-6758-5p, hsa-miR-6767-3p, hsa-miR-6818-5p, hsa-miR-6856-5p,
hsa-miR-6867-5p, hsa-miR-6873-5p, hsa-miR-7705, hsa-miR-9500
